positive regulation of late endosome to lysosome transport (GO:1902824)
Homo sapiens, miEAA, GO Annotations indirect mature

microRNAs (34):
- hsa-miR-4295
- hsa-miR-152-3p
- hsa-miR-8071
- hsa-miR-130a-3p
- hsa-miR-548t-5p
- hsa-miR-4483
- hsa-miR-95-5p
- hsa-miR-3666
- hsa-miR-548az-5p
- hsa-miR-301b-3p
- hsa-miR-130b-3p
- hsa-miR-148b-3p
- hsa-miR-4796-3p
- hsa-miR-1-3p
- hsa-miR-1293
- hsa-miR-328-3p
- hsa-miR-575
- hsa-miR-6748-5p
- hsa-miR-3138
- hsa-miR-6756-5p
- hsa-miR-4257
- hsa-miR-19b-3p
- hsa-miR-4520-3p
- hsa-miR-454-3p
- hsa-miR-301a-3p
- hsa-miR-218-5p
- hsa-miR-363-5p
- hsa-miR-7-5p
- hsa-miR-1825
- hsa-miR-6766-5p
- hsa-miR-93-5p
- hsa-miR-148a-3p
- hsa-miR-4676-5p
- hsa-miR-6745
